TRPM4 (Homo sapiens): relations recorded in MSigDB transcription factor motif sets

TRPM4 has its expression controlled by ESRRA; MEF2A; REPIN1; SP1; TBP.